Factor: IRF1 (interferon regulatory factor 1) (part 1 of 5)
Species: Homo sapiens
Database: GTRD 20.06
Method: at least one ChIP-seq meta-cluster of the factor in the promoter, -1000 to +100 bp from the transcription start site

Bound genes (16327):
7SK A1BG A1BG-AS1 A2M A2ML1 AAAS AADACP1 AAGAB AAK1 AAMDC AAMP AANAT AAR2 AARS1 AARS2 AARSD1 AASDH AASDHPPT AASS AATF ABAT ABCA10 ABCA11P ABCA15P ABCA17P
ABCA2 ABCA3 ABCA4 ABCA5 ABCA6 ABCA7 ABCA9 ABCB1 ABCB10 ABCB6 ABCB7 ABCB8 ABCB9 ABCC1 ABCC10 ABCC11 ABCC2 ABCC3 ABCC5 ABCC5-AS1 ABCC9 ABCD1 ABCD2 ABCD3 ABCD4
ABCE1 ABCE1P1 ABCF1 ABCF2 ABCF3 ABCG1 ABHD10 ABHD11 ABHD12 ABHD13 ABHD14A ABHD14A-ACY1 ABHD14B ABHD16A ABHD16B ABHD17A ABHD17B ABHD17C ABHD18 ABHD2 ABHD3 ABHD4 ABHD5 ABHD8 ABI1
ABI3 ABITRAM ABL1 ABL2 ABLIM1 ABLIM2 ABLIM3 ABR ABRACL ABRAXAS1 ABRAXAS2 ABT1 ABTB2 ABTB3 AC001226.1 AC002091.1 AC002310.2 AC002310.4 AC002456.1 AC002470.1 AC003102.1 AC003991.1 AC004053.1 AC004156.1 AC004223.2
AC004231.3 AC004233.1 AC004233.2 AC004241.4 AC004471.1 AC004691.1 AC004706.1 AC004771.3 AC004771.4 AC004803.1 AC004817.3 AC004825.2 AC004832.5 AC004839.2 AC004854.2 AC004869.2 AC004895.1 AC004908.2 AC005005.3 AC005154.3 AC005162.2 AC005225.2 AC005229.4 AC005256.1 AC005280.1
AC005288.1 AC005324.5 AC005332.1 AC005332.4 AC005342.1 AC005520.5 AC005523.1 AC005540.1 AC005614.1 AC005625.1 AC005696.1 AC005759.1 AC005785.1 AC005786.2 AC005828.4 AC005884.2 AC005908.2 AC005920.1 AC005921.2 AC005972.1 AC005972.3 AC006026.3 AC006116.9 AC006146.1 AC006157.1
AC006159.2 AC006238.1 AC006449.6 AC006483.2 AC006504.7 AC006960.2 AC007029.1 AC007036.1 AC007405.3 AC007513.1 AC007556.1 AC007663.3 AC007686.3 AC007834.1 AC007879.3 AC007881.2 AC007881.3 AC007922.1 AC007923.4 AC007950.2 AC007953.1 AC007991.2 AC007993.2 AC007996.1 AC008115.1
AC008115.3 AC008443.4 AC008494.3 AC008572.1 AC008608.2 AC008686.1 AC008734.2 AC008735.1 AC008735.2 AC008738.1 AC008738.5 AC008750.5 AC008760.2 AC008763.1 AC008764.5 AC008764.6 AC008799.2 AC008808.2 AC008875.1 AC008878.3 AC008897.2 AC008914.1 AC009021.2 AC009088.3 AC009093.2
AC009093.4 AC009097.2 AC009118.2 AC009126.1 AC009127.1 AC009133.2 AC009133.4 AC009163.7 AC009269.3 AC009309.1 AC009403.2 AC009487.1 AC009487.3 AC009495.3 AC009686.1 AC009720.1 AC009812.1 AC009950.1 AC009961.1 AC010198.1 AC010201.1 AC010223.1 AC010271.2 AC010319.3 AC010327.5
AC010333.3 AC010336.3 AC010463.3 AC010487.3 AC010504.1 AC010542.2 AC010654.1 AC010761.2 AC010761.6 AC010809.2 AC010883.1 AC010973.2 AC010976.1 AC010997.3 AC010997.5 AC011445.2 AC011466.1 AC011466.3 AC011481.1 AC011498.1 AC011498.3 AC011518.1 AC011586.1 AC011601.1 AC011611.2
AC011731.1 AC011747.2 AC011815.1 AC012150.1 AC012306.2 AC012307.1 AC012313.7 AC012313.9 AC012358.3 AC012368.1 AC012368.2 AC012409.1 AC012409.4 AC012485.1 AC012531.1 AC012615.1 AC013356.3 AC013394.1 AC013565.3 AC015712.1 AC015727.1 AC015795.1 AC015802.4 AC015813.1 AC015849.2
AC015911.2 AC015912.3 AC015923.1 AC015936.2 AC016027.1 AC016229.2 AC016257.1 AC016700.3 AC016716.2 AC016737.2 AC016738.1 AC016745.2 AC016773.1 AC016831.1 AC017083.1 AC018521.7 AC018553.2 AC018558.1 AC018653.1 AC018653.3 AC018695.4 AC018761.3 AC018926.2 AC019131.1 AC019193.2
AC019254.1 AC019349.1 AC020551.1 AC020656.2 AC020659.2 AC020910.5 AC020922.4 AC020934.2 AC020978.4 AC021016.3 AC021491.1 AC021594.2 AC021733.2 AC022007.1 AC022098.4 AC022154.1 AC022182.1 AC022182.2 AC022211.1 AC022509.3 AC022509.4 AC022613.2 AC022784.3 AC022893.3 AC022916.1
AC023302.1 AC023347.1 AC023469.1 AC023509.3 AC023790.2 AC023794.6 AC024451.4 AC024575.1 AC024651.2 AC024909.1 AC025031.3 AC025162.2 AC025252.1 AC025253.1 AC025262.1 AC025287.2 AC025423.1 AC025442.1 AC025766.1 AC025822.2 AC026124.1 AC026191.1 AC026202.2 AC026202.3 AC026316.2
AC026333.3 AC026369.2 AC026458.2 AC026471.4 AC026691.1 AC026803.2 AC027031.2 AC027277.2 AC027307.1 AC027449.1 AC027601.3 AC027644.3 AC027801.1 AC027801.4 AC034102.3 AC034102.6 AC034223.1 AC037487.1 AC040914.1 AC044849.1 AC048341.2 AC048383.1 AC051619.6 AC051619.8 AC053503.5
AC062015.1 AC062032.1 AC063976.1 AC064801.1 AC064805.1 AC064807.3 AC064836.3 AC067930.1 AC068025.1 AC068189.1 AC068205.2 AC068389.2 AC068418.1 AC068473.5 AC068580.1 AC068675.1 AC068724.1 AC068790.6 AC068831.6 AC068898.2 AC068987.2 AC069148.1 AC069185.1 AC069209.1 AC069213.1
AC069257.1 AC073263.2 AC073283.2 AC073314.1 AC073342.2 AC073508.3 AC073610.2 AC073842.1 AC073842.2 AC073957.1 AC074032.1 AC074044.1 AC074050.2 AC074135.1 AC074212.1 AC074327.1 AC077690.1 AC078802.1 AC078846.1 AC078850.2 AC078880.1 AC078883.2 AC078929.1 AC079305.1 AC079305.3
AC079447.1 AC079610.1 AC079834.2 AC079915.1 AC079949.1 AC079949.2 AC080013.5 AC080078.1 AC080129.1 AC083801.2 AC083843.2 AC083862.2 AC083880.1 AC083900.1 AC084018.1 AC084018.2 AC084125.1 AC084211.1 AC084346.1 AC084809.1 AC084871.1 AC087190.2 AC087239.1 AC087286.4 AC087289.2
AC087289.5 AC087388.1 AC087521.3 AC087623.1 AC087623.2 AC087623.3 AC087749.2 AC087752.3 AC090115.1 AC090206.1 AC090360.1 AC090409.2 AC090527.3 AC090559.2 AC090607.5 AC090630.1 AC090826.2 AC090844.2 AC090970.2 AC091132.2 AC091163.1 AC091180.5 AC091212.1 AC091271.1 AC091564.6
AC091965.1 AC092068.1 AC092112.1 AC092117.1 AC092138.1 AC092140.1 AC092142.2 AC092143.2 AC092168.2 AC092171.4 AC092265.1 AC092279.1 AC092422.1 AC092546.1 AC092675.1 AC092720.1 AC092807.2 AC092839.2 AC092848.1 AC092868.2 AC092941.2 AC092944.1 AC093152.1 AC093249.2 AC093424.1
AC093503.1 AC093503.2 AC093512.1 AC093620.1 AC093911.1 AC093916.1 AC096649.1 AC096745.2 AC096920.1 AC097372.2 AC097641.2 AC098850.2 AC098934.4 AC099343.2 AC099508.1 AC099521.1 AC099524.1 AC099541.1 AC099681.2 AC100778.2 AC100778.3 AC100791.1 AC100793.2 AC100797.1 AC100827.4
AC100830.2 AC100835.1 AC100861.2 AC103591.3 AC103724.3 AC103740.2 AC103952.1 AC104123.1 AC104389.5 AC104472.1 AC104506.1 AC104521.1 AC104534.1 AC104564.2 AC104564.3 AC104662.2 AC104695.3 AC104695.4 AC105020.6 AC105105.1 AC105137.2 AC105935.1 AC106028.2 AC106037.3 AC106732.1
AC106739.1 AC107241.1 AC107308.1 AC107373.2 AC107884.2 AC108136.1 AC108142.1 AC108751.4 AC110011.1 AC110285.5 AC110285.6 AC110769.2 AC112220.2 AC112236.2 AC112907.3 AC113139.1 AC113418.1 AC114271.1 AC114489.1 AC114803.1 AC114956.1 AC114956.3 AC115618.1 AC116036.2 AC117394.2
AC118553.1 AC119427.1 AC120024.1 AC121338.2 AC121757.1 AC123595.2 AC124276.1 AC124861.1 AC125494.1 AC125613.1 AC126175.2 AC126696.1 AC127002.2 AC127024.2 AC128709.1 AC130343.2 AC130371.1 AC131212.1 AC131235.3 AC132872.1 AC133065.1 AC133550.3 AC133552.5 AC133919.2 AC134043.2
AC134349.1 AC134682.1 AC134772.1 AC135048.3 AC135050.5 AC135178.4 AC135279.4 AC135782.3 AC137590.2 AC137630.3 AC137735.1 AC138028.5 AC138123.1 AC138207.4 AC138466.1 AC139149.1 AC139530.1 AC142472.1 AC144450.1 AC144831.1 AC145124.1 AC145285.3 AC145285.6 AC147067.1 AC211476.2
AC231533.1 AC233992.3 AC242426.2 AC242426.3 AC242842.1 AC243571.2 AC243585.2 AC243773.2 AC243960.3 AC243965.2 AC244093.3 AC244250.1 AC244453.2 AC245014.3 AC245052.1 AC254629.1 ACAA1 ACAA2 ACACA ACAD10 ACAD11 ACAD8 ACAD9 ACADM ACADS
ACADSB ACADVL ACAP1 ACAP2 ACAP3 ACAT1 ACAT2 ACBD3 ACBD4 ACBD5 ACBD7 ACCS ACD ACER2 ACIN1 ACKR2 ACKR3 ACKR4 ACLY ACO1 ACO2 ACOT1 ACOT13 ACOT2 ACOT7
ACOT8 ACOT9 ACOX1 ACOX3 ACP1 ACP2 ACP3 ACP6 ACRBP ACSBG2 ACSF2 ACSF3 ACSL1 ACSL3 ACSL4 ACSL5 ACSL6 ACSM3 ACSS1 ACSS2 ACTA2 ACTB ACTG1 ACTG1P25 ACTL10
ACTL6A ACTL6B ACTMAP ACTN1 ACTN1-DT ACTN3 ACTN4 ACTR10 ACTR1A ACTR1B ACTR2 ACTR3 ACTR3B ACTR3C ACTR5 ACTR8 ACTRT3 ACVR1 ACVR1B ACVR2B ACVR2B-AS1 ACY1 ACY3 ACYP1 ACYP2
AD000671.3 ADA ADAM10 ADAM11 ADAM12 ADAM15 ADAM17 ADAM19 ADAM22 ADAM28 ADAM8 ADAM9 ADAMDEC1 ADAMTS1 ADAMTS10 ADAMTS15 ADAMTS17 ADAMTS19 ADAMTS6 ADAMTS7P4 ADAMTS9-AS2 ADAMTSL5 ADAP1 ADAP2 ADAR
ADARB1 ADAT1 ADAT2 ADAT3 ADCK1 ADCK5 ADCY3 ADCY4 ADCY7 ADCY9 ADD1 ADD3 ADD3-AS1 ADGRA3 ADGRB2 ADGRD1 ADGRE1 ADGRE2 ADGRE3 ADGRE5 ADGRF1 ADGRF3 ADGRF4 ADGRG1 ADGRG5
ADGRG7 ADGRL1 ADGRL1-AS1 ADGRL2 ADGRV1 ADH1C ADH5 ADH6 ADH7 ADHFE1 ADI1 ADIPOR1 ADIPOR2 ADISSP ADK ADM ADNP ADNP2 ADO ADORA1 ADORA2B ADORA3 ADPGK ADPGK-AS1 ADPRHL1
ADPRM ADPRS ADRA1D ADRB1 ADRB2 ADRM1 ADSL ADSS1 ADSS2 ADTRP AEBP2 AEN AF015720.1 AF064860.1 AF107885.2 AF111167.1 AF127936.1 AF129075.2 AF129408.1 AF213884.3 AFAP1 AFDN AFF1 AFF4 AFF4-DT
AFG1L AFG2A AFG2B AFG3L1P AFG3L2 AFMID AFTPH AGA AGAP1 AGAP2-AS1 AGAP3 AGAP6 AGBL2 AGBL3 AGBL5 AGBL5-AS1 AGFG1 AGFG2 AGGF1 AGK AGK-DT AGL AGO1 AGO2 AGO3
AGPAT1 AGPAT2 AGPAT3 AGPAT4 AGPAT5 AGPS AGPS-DT AGR2 AGR3 AGRN AGT AGTPBP1 AHCTF1 AHCY AHCYL1 AHCYL2 AHDC1 AHI1-DT AHNAK AHNAK2 AHRR AHSA1 AHSA2P AIDA AIF1
AIFM1 AIM2 AIMP1 AIMP2 AIP AIRIM AJAP1 AJUBA AK2 AK4 AK5 AK6 AK7 AK9 AKAP1 AKAP10 AKAP11 AKAP13 AKAP17A AKAP2 AKAP3 AKAP6 AKAP8 AKAP8L AKAP9
AKIRIN1 AKIRIN2 AKR1A1 AKR1B1 AKR1B10 AKR1C3 AKR1C4 AKR1D1 AKR7A2 AKT1 AKT1S1 AKT2 AKT3 AKTIP AL008635.1 AL008718.3 AL008721.2 AL020996.1 AL020997.2 AL021408.1 AL021578.1 AL021878.2 AL022100.2 AL022157.1 AL022313.2
AL023803.3 AL023806.1 AL023881.1 AL024497.1 AL031432.3 AL031665.2 AL031733.2 AL031963.1 AL031985.3 AL033384.1 AL033504.1 AL033528.2 AL034349.1 AL034428.1 AL034548.1 AL049597.2 AL049777.1 AL049780.2 AL050403.2 AL080276.2 AL109614.1 AL109811.4 AL109945.1 AL109976.1 AL117332.1
AL117335.1 AL118558.3 AL121672.1 AL121672.3 AL121759.2 AL121761.1 AL121790.2 AL121820.2 AL121906.1 AL121985.1 AL122008.1 AL132712.1 AL132857.1 AL132989.1 AL133240.1 AL133268.3 AL133330.1 AL133410.1 AL133551.1 AL135818.1 AL135905.1 AL135910.1 AL136131.2 AL136131.3 AL136298.1
AL136301.1 AL136982.7 AL137009.1 AL137060.3 AL137071.1 AL137802.2 AL137856.1 AL138760.1 AL138762.1 AL138831.1 AL138831.2 AL138885.2 AL138895.1 AL138962.1 AL138966.2 AL138995.1 AL139021.1 AL139035.1 AL139099.1 AL139099.4 AL139246.5 AL139288.1 AL139384.2 AL139412.1 AL139420.2
AL157392.3 AL157394.1 AL157400.5 AL157762.1 AL157813.1 AL157871.6 AL157888.1 AL157904.1 AL158151.3 AL158152.2 AL158211.3 AL158832.1 AL158835.2 AL160006.1 AL160262.1 AL160291.1 AL160313.1 AL160408.4 AL160411.1 AL161640.1 AL161669.1 AL161756.1 AL161785.2 AL161785.3 AL161937.1
AL161938.1 AL162171.1 AL162231.2 AL162258.2 AL162385.2 AL352984.1 AL353600.1 AL353622.2 AL353651.1 AL353708.1 AL353708.3 AL353771.1 AL353801.3 AL354707.1 AL354733.2 AL354821.1 AL354919.2 AL355001.2 AL355075.3 AL355297.2 AL355303.1 AL355310.1 AL355472.2 AL356019.1 AL356441.1
AL356488.2 AL356652.1 AL357033.1 AL357033.3 AL357054.4 AL357078.1 AL357314.1 AL358472.4 AL358473.1 AL358790.1 AL358933.1 AL359258.2 AL359397.1 AL359710.1 AL359711.2 AL359878.1 AL359979.1 AL360012.1 AL360182.2 AL360268.1 AL365203.2 AL365295.1 AL365436.2 AL390760.1 AL391069.3
AL391988.1 AL392046.1 AL392172.1 AL442071.1 AL442128.2 AL442638.1 AL445645.1 AL449266.1 AL449423.1 AL450344.3 AL450468.1 AL450468.2 AL450992.1 AL451085.1 AL512380.2 AL512506.1 AL512604.3 AL513122.2 AL513211.1 AL513320.1 AL590644.1 AL590705.1 AL590714.1 AL590787.1 AL591222.1
AL591895.1 AL592071.1 AL592166.1 AL592295.4 AL596094.1 AL627171.1 AL645465.1 AL645608.1 AL645939.4 AL645941.1 AL662844.4 AL662884.1 AL671710.1 AL691403.2 AL691482.3 AL691515.2 AL731563.3 AL731577.1 AL731577.2 AL844908.2 ALAD ALAS1 ALDH16A1 ALDH18A1 ALDH1A2
ALDH1A3 ALDH1A3-AS1 ALDH1B1 ALDH1L1 ALDH2 ALDH3A1 ALDH3A2 ALDH3B1 ALDH3B2 ALDH4A1 ALDH5A1 ALDH6A1 ALDH7A1 ALDH9A1 ALDOA ALDOC ALG1 ALG10 ALG10B ALG11 ALG12 ALG13 ALG14 ALG1L1P ALG1L9P
ALG2 ALG3 ALG5 ALG6 ALG8 ALG9 ALKBH1 ALKBH2 ALKBH3 ALKBH3-AS1 ALKBH4 ALKBH5 ALKBH6 ALKBH7 ALKBH8 ALMS1 ALOX12B ALOX12P2 ALOX5AP ALOXE3 ALPI ALPK1 ALS2 ALS2CL ALYREF
AMACR AMANZI AMBRA1 AMD1 AMER1 AMIGO2 AMIGO3 AMMECR1 AMMECR1L AMN AMN1 AMN1-AS1 AMOT AMOTL2 AMPD2 AMPD3 AMPH AMT AMZ2 AMZ2P1 ANAPC1 ANAPC10 ANAPC11 ANAPC13 ANAPC15
ANAPC16 ANAPC2 ANAPC4 ANAPC5 ANAPC7 ANGEL1 ANGEL2 ANGPTL6 ANK1 ANK3 ANKAR ANKDD1B ANKEF1 ANKFY1 ANKHD1 ANKHD1-DT ANKHD1-EIF4EBP3 ANKIB1 ANKLE2 ANKMY1 ANKMY2 ANKRA2 ANKRD1 ANKRD10 ANKRD11
ANKRD12 ANKRD13A ANKRD13B ANKRD13C ANKRD13C-DT ANKRD13D ANKRD16 ANKRD17 ANKRD17-DT ANKRD18B ANKRD19P ANKRD2 ANKRD22 ANKRD23 ANKRD24 ANKRD26 ANKRD27 ANKRD28 ANKRD31 ANKRD33 ANKRD33BP1 ANKRD34A ANKRD35 ANKRD36 ANKRD36B
ANKRD37 ANKRD39 ANKRD40 ANKRD40CL ANKRD42 ANKRD42-DT ANKRD44 ANKRD46 ANKRD49 ANKRD50 ANKRD52 ANKRD53 ANKRD54 ANKRD55-AS1 ANKRD63 ANKRD9 ANKS1A ANKS3 ANKS4B ANKS6 ANKUB1 ANKZF1 ANLN ANO1 ANO10
ANO3 ANO6 ANO8 ANP32A ANP32B ANP32E ANTKMT ANTXR1 ANTXR2 ANXA1 ANXA10 ANXA11 ANXA2 ANXA2R ANXA2R-AS1 ANXA3 ANXA4 ANXA5 ANXA6 ANXA7 ANXA8 AOAH AOPEP AP000254.2 AP000282.1
AP000347.2 AP000350.5 AP000355.1 AP000547.3 AP000640.1 AP000692.2 AP000769.2 AP000781.1 AP000786.1 AP000892.1 AP000894.4 AP000911.1 AP000936.1 AP001062.2 AP001107.3 AP001107.5 AP001160.2 AP001160.3 AP001189.5 AP001267.1 AP001267.2 AP001269.4 AP001341.1 AP001363.2 AP001412.1
AP001432.1 AP001437.1 AP001453.1 AP001496.1 AP001596.1 AP002478.2 AP002770.1 AP003031.1 AP003064.2 AP003068.1 AP003119.1 AP003119.3 AP003354.2 AP003419.2 AP003419.3 AP003555.1 AP004609.3 AP005137.2 AP005262.2 AP005329.3 AP1AR AP1B1 AP1G1 AP1G2 AP1M1
AP1M2 AP1S1 AP1S2 AP1S3 AP2A1 AP2A2 AP2B1 AP2M1 AP2S1 AP3B1 AP3B2 AP3D1 AP3M1 AP3M2 AP3S1 AP3S2 AP4B1 AP4E1 AP4M1 AP4S1 AP5M1 AP5S1 AP5Z1 APAF1 APBA2
APBA3 APBB1IP APBB2 APBB3 APC APC2 APEH APEX1 APEX2 APH1A APH1B API5 APIP APLF APLP1 APLP2 APMAP APOA1 APOBEC1 APOBEC3A APOBEC3B APOBEC3C APOBEC3D APOBEC3F APOBEC3G
APOBEC3H APOBR APOC1 APOH APOL1 APOL2 APOL3 APOL4 APOL6 APOLD1 APOM APOO APOOL APP APP-DT APPBP2 APPL1 APPL2 APRT APTR APTX AQP7 AQP9 AQR ARAF
ARAP1 ARAP2 ARAP2-AS1 ARAP3 ARB2A ARCN1 AREG AREL1 ARF1 ARF3 ARF4 ARF5 ARF6 ARFGAP1 ARFGAP2 ARFGAP3 ARFGEF1 ARFGEF1-DT ARFGEF2 ARFIP1 ARFIP2 ARFRP1 ARG2 ARGLU1 ARHGAP1
ARHGAP10 ARHGAP11A ARHGAP11B-DT ARHGAP12 ARHGAP15 ARHGAP19 ARHGAP19-SLIT1 ARHGAP21 ARHGAP24 ARHGAP25 ARHGAP26 ARHGAP27 ARHGAP27P1-BPTFP1-KPNA2P3 ARHGAP28 ARHGAP30 ARHGAP31 ARHGAP31-AS1 ARHGAP32 ARHGAP33 ARHGAP4 ARHGAP44 ARHGAP45 ARHGAP5 ARHGAP9 ARHGDIA
ARHGDIB ARHGEF1 ARHGEF10 ARHGEF10L ARHGEF11 ARHGEF12 ARHGEF17 ARHGEF18 ARHGEF19 ARHGEF2 ARHGEF2-AS1 ARHGEF2-AS2 ARHGEF25 ARHGEF26 ARHGEF26-AS1 ARHGEF28 ARHGEF3 ARHGEF37 ARHGEF38 ARHGEF39 ARHGEF4 ARHGEF7 ARHGEF9 ARID1A ARID1B
ARID2 ARID3A ARID3B ARID4A ARID4B ARID5A ARIH1 ARIH2 ARK2N ARL1 ARL11 ARL13B ARL14 ARL14EP ARL14EPL ARL15 ARL16 ARL17B ARL2 ARL2-SNX15 ARL3 ARL4A ARL4D ARL5A ARL5B
ARL6 ARL6IP1 ARL6IP4 ARL6IP5 ARL6IP6 ARL8A ARL8B ARL8BP1 ARLN ARMC1 ARMC10 ARMC2 ARMC5 ARMC6 ARMC8 ARMC9 ARMCX2 ARMCX5 ARMCX5-GPRASP2 ARMH1 ARMH3 ARMH4 ARNT ARNT2 ARNT2-DT
ARPC1A ARPC1B ARPC2 ARPC3 ARPC4 ARPC4-TTLL3 ARPC5 ARPC5L ARPIN ARPP19 ARRB1 ARRB2 ARRDC1 ARRDC1-AS1 ARRDC2 ARRDC3 ARRDC3-AS1 ARRDC4 ARSA ARSB ARSG ARSK ART3 ART5 ARV1
ARVCF ASAH1 ASAH2B ASAP1 ASAP2 ASAP3 ASB1 ASB13 ASB16-AS1 ASB6 ASB7 ASB8 ASB9 ASCC1 ASCC2 ASCC3 ASCL5 ASF1A ASF1B ASGR2 ASH1L ASH2L ASIC1 ASIP ASL
ASNS ASNSD1 ASPH ASPHD1 ASPHD2 ASPM ASPSCR1 ASTE1 ASTN2 ASXL1 ASXL2 ASXL3 ATAD1 ATAD2 ATAD2B ATAD3A ATAD3B ATAD5 ATAT1 ATE1 ATF1 ATF2 ATF3 ATF4 ATF5
ATF6 ATF6-DT ATF6B ATF7 ATF7-NPFF ATF7IP ATF7IP2 ATG10 ATG101 ATG12 ATG13 ATG14 ATG16L1 ATG16L2 ATG2A ATG3 ATG4A ATG4B ATG4C ATG4D ATG5 ATG7 ATG9A ATG9B ATIC
ATL1 ATL2 ATL3 ATM ATMIN ATN1 ATOH1 ATOSB ATOX1 ATP10A ATP10D ATP11A ATP11B ATP11C ATP13A1 ATP13A2 ATP13A3 ATP13A4 ATP1A1 ATP1A1-AS1 ATP1A3 ATP1B1 ATP1B2 ATP1B3 ATP23
ATP2A1 ATP2A1-AS1 ATP2A2 ATP2A3 ATP2B1 ATP2B1-AS1 ATP2B2 ATP2B4 ATP2C1 ATP2C2 ATP4A ATP5F1A ATP5F1B ATP5F1C ATP5F1D ATP5F1E ATP5IF1 ATP5MC1 ATP5MC2 ATP5MC3 ATP5ME ATP5MF ATP5MF-PTCD1 ATP5MG ATP5MGP3
ATP5MJ ATP5MK ATP5PB ATP5PD ATP5PF ATP5PO ATP6AP1 ATP6AP1-DT ATP6AP2 ATP6V0A1 ATP6V0A2 ATP6V0B ATP6V0C ATP6V0CP3 ATP6V0D1 ATP6V0D1-DT ATP6V0D2 ATP6V0E1 ATP6V1A ATP6V1B2 ATP6V1C1 ATP6V1D ATP6V1E1 ATP6V1E2 ATP6V1F
ATP6V1G1 ATP6V1G2 ATP6V1G2-DDX39B ATP6V1H ATP7A ATP7B ATP8A1 ATP8B1 ATP8B1-AS1 ATP8B3 ATP8B4 ATP9A ATP9B ATPAF1 ATPAF2 ATPSCKMT ATR ATRAID ATRN ATRNL1 ATRX ATXN10 ATXN1L ATXN2 ATXN2-AS
ATXN2L ATXN3 ATXN7 ATXN7L1 ATXN7L2 ATXN7L3 ATXN7L3B AUH AUNIP AUP1 AURKA AURKAIP1 AURKB AUTS2 AVEN AVIL AVL9 AVPI1 AXDND1 AXIN1 AXIN2 AXL AZI2 AZIN1 AZIN2
B2M B3GALNT2 B3GALT1-AS1 B3GALT4 B3GALT5 B3GALT6 B3GALT9 B3GAT3 B3GNT2 B3GNT3 B3GNT5 B4GALNT1 B4GALT1 B4GALT1-AS1 B4GALT2 B4GALT3 B4GALT4 B4GALT5 B4GALT6 B4GALT7 B4GAT1 B4GAT1-DT B9D1 B9D2 BAALC
BABAM1 BABAM2 BACC1 BACH2 BAD BAG1 BAG2 BAG3 BAG4 BAG5 BAG6 BAHCC1 BAHD1 BAIAP2 BAIAP2-DT BAIAP2L1 BAIAP2L2 BAIAP3 BAK1 BAMBI BANF1 BANK1 BANP BAP1 BARD1
BATF BATF2 BAX BAZ1A BAZ1A-AS1 BAZ1B BAZ2A BAZ2B BBC3 BBIP1 BBLN BBOF1 BBOX1 BBS1 BBS10 BBS12 BBS2 BBS7 BBS7-DT BBS9 BBX BCAN-AS2 BCAP29 BCAP31 BCAR1
BCAR3 BCAS2 BCAS3 BCAS3-AS1 BCAT1 BCAT2 BCCIP BCDIN3D BCDIN3D-AS1 BCKDHA BCKDHB BCKDK BCL10 BCL11A BCL2 BCL2A1 BCL2L1 BCL2L11 BCL2L12 BCL2L13 BCL2L14 BCL2L15 BCL2L2 BCL2L2-PABPN1 BCL3
BCL6 BCL6B BCL7B BCL9 BCL9L BCLAF1 BCO1 BCO2 BCOR BCORL1 BCR BCRP8 BCS1L BDH1 BDH2 BDNF-AS BDP1 BECN1 BEGAIN BEND3 BEND6 BEST1 BEST3 BET1 BET1L
BEX3 BEX4 BFAR BFSP1 BFSP2 BHLHE22-AS1 BHLHE40 BHLHE40-AS1 BHLHE41 BICC1 BICD1 BICD2 BICDL1 BICDL2 BICRA BICRA-AS2 BICRAL BIN1 BIN2 BIN3 BIRC2 BIRC3 BIRC5 BIRC6 BISPR
BIVM BKGD BLCAP BLM BLMH BLNK BLOC1S1 BLOC1S2 BLOC1S3 BLOC1S4 BLOC1S5 BLOC1S5-TXNDC5 BLOC1S6 BLTP1 BLTP2 BLTP3A BLTP3B BLTP3B-DT BLVRA BLVRB BLZF1 BMAL1 BMERB1 BMF BMI1
BMP1 BMP10 BMP2K BMP2K-DT BMP4 BMP6 BMP8A BMPR1A BMPR1B BMS1 BMS1P4 BMS1P4-AGAP5 BNC2 BNIP1 BNIP2 BNIP3 BNIP3L BOC BOD1 BOD1L1 BOLA1 BOLA3 BOLA3-DT BOP1 BORA
BORCS5 BORCS7 BORCS8 BPGM BPHL BPI BPIFB1 BPNT1 BPNT2 BPTF BRAF BRAP BRAT1 BRCA1 BRCA2 BRCC3 BRD1 BRD10 BRD2 BRD3 BRD3OS BRD7 BRD8 BRD9 BRF1
BRF2 BRI3 BRI3BP BRICD5 BRINP2 BRIP1 BRIX1 BRK1 BRME1 BRMS1 BRMS1L BROX BRPF1 BRPF3 BRSK1 BRWD1 BRWD3 BSCL2 BSDC1 BSG BSN BST1 BST2 BTAF1 BTBD1
BTBD10 BTBD16 BTBD19 BTBD2 BTBD3 BTBD6 BTBD7 BTBD8 BTBD9 BTC BTD BTF3 BTF3L4 BTF3P6 BTG1 BTG2-DT BTG3 BTG3-AS1 BTG4 BTK BTN2A1 BTN2A3P BTN3A1 BTN3A2 BTN3A3
BTNL12P BTNL8 BTRC BUB1 BUB1B BUB3 BUD13 BUD13-DT BUD23 BUD31 BX284668.6 BX322234.2 BX323046.1 BYSL BZW1 BZW1-AS1 BZW2 C10orf105 C10orf143 C10orf55 C10orf88 C10orf88B C10orf90 C10orf95-AS1 C11orf24
C11orf52 C11orf58 C11orf65 C11orf68 C11orf71 C11orf86 C11orf91 C11orf98 C12orf43 C12orf56 C12orf57 C12orf60 C12orf74 C12orf76 C14orf119 C14orf93 C15orf40 C15orf61 C15orf62 C16orf46 C16orf46-AS1 C16orf95 C16orf95-DT C17orf100 C17orf114
C17orf58 C17orf67 C17orf75 C18orf32 C18orf54 C19orf12 C19orf25 C19orf33 C19orf38 C19orf44 C19orf47 C19orf48P C19orf53 C19orf73 C19orf81 C19orf84 C1D C1GALT1 C1GALT1C1 C1GALT1C1L C1orf105 C1orf122 C1orf159 C1orf167 C1orf174
C1orf185 C1orf21 C1orf210 C1orf216 C1orf220 C1orf226 C1orf35 C1orf50 C1orf52 C1orf53 C1orf56 C1orf74 C1QA C1QBP C1QC C1QL1 C1QL4 C1QTNF6 C1R C1RL C2 C20orf96 C21orf58 C21orf91 C22orf23
C22orf39 C22orf42 C22orf46P C2CD2 C2CD2L C2CD3 C2CD4D C2CD5 C2orf15 C2orf42 C2orf68 C2orf69 C2orf76 C2orf92 C3 C3AR1 C3orf18 C3orf38 C3orf52 C3orf70 C3orf86P C4orf33 C4orf36 C4orf46 C4orf51
C5orf15 C5orf22 C5orf24 C5orf34 C5orf52 C5orf63 C6orf120 C6orf132 C6orf136 C6orf141 C6orf47 C6orf52 C6orf62 C6orf89 C7orf25 C8G C8orf33 C8orf44 C8orf58 C8orf76 C8orf82 C8orf88 C9orf152 C9orf163 C9orf43
C9orf72 C9orf78 C9orf85 CA11 CA12 CA13 CA2 CA5B CA5BP1 CA8 CAAP1 CAB39 CAB39L CABCOCO1 CABIN1 CABLES1 CABLES2 CABP1 CABP1-DT CABP2 CACFD1 CACNA1A CACNA1D CACNA1G CACNA2D4
CACNB1 CACNB2 CACNB3 CACTIN CACTIN-AS1 CACUL1 CACYBP CAD CADM1 CADM2 CADM4 CADPS2 CAGE1 CALB2 CALCOCO1 CALCOCO2 CALCR CALCRL CALD1 CALM1 CALM2 CALM3 CALML4 CALN1 CALR
CALR3 CALU CALY CAMK1D CAMK1G CAMK2D CAMK2G CAMK2N2 CAMKK1 CAMKK2 CAMKMT CAMLG CAMP CAMSAP1 CAMSAP2 CAMTA1 CAMTA2 CAND1 CANT1 CANX CAP1 CAP1P2 CAP2 CAPG CAPN1
CAPN1-AS1 CAPN10 CAPN12 CAPN15 CAPN2 CAPN5 CAPN7 CAPN8 CAPNS1 CAPNS2 CAPRIN1 CAPRIN2 CAPS2 CAPZA1 CAPZA2 CAPZB CARD10 CARD14 CARD16 CARD19 CARD6 CARD8 CARD8-AS1 CARD9 CARF
CARHSP1 CARHSP1-DT CARM1 CARMIL1 CARNMT1 CARS1 CARS2 CASC11 CASC2 CASC3 CASD1 CASK CASKIN2 CASP1 CASP10 CASP1P2 CASP2 CASP3 CASP4 CASP4LP CASP5 CASP6 CASP7 CASP8 CASP9
CASS4 CAST CASTOR1 CASTOR3P CASZ1 CAT CATIP CATIP-AS1 CATSPER2P1 CATSPERB CATSPERD CATSPERG CAV1 CAV2 CAV2-DT CAVIN3 CBFA2T2 CBFA2T3 CBFB CBL CBLB CBLL1 CBLL1-AS1 CBLN1 CBLN3
CBR1 CBR3-AS1 CBR4 CBX1 CBX2 CBX3 CBX4 CBX5 CBX6 CBX7 CBX8 CBY1 CC2D1A CC2D1B CC2D2A CC2D2B CCAR1 CCAR2 CCBE1 CCDC102B CCDC106 CCDC107 CCDC110 CCDC112 CCDC116
CCDC117 CCDC12 CCDC121 CCDC122 CCDC124 CCDC125 CCDC126 CCDC127 CCDC13-AS2 CCDC134 CCDC136 CCDC137 CCDC137P1 CCDC138 CCDC14 CCDC142 CCDC146 CCDC148 CCDC149 CCDC15 CCDC150 CCDC152 CCDC157 CCDC159 CCDC162P
CCDC163 CCDC167 CCDC171 CCDC174 CCDC18 CCDC183 CCDC186 CCDC190 CCDC191 CCDC192 CCDC194 CCDC198 CCDC200 CCDC22 CCDC24 CCDC25 CCDC28A CCDC28A-AS1 CCDC30 CCDC32 CCDC34 CCDC40 CCDC42 CCDC43 CCDC47
CCDC50 CCDC51 CCDC57 CCDC59 CCDC6 CCDC60 CCDC61 CCDC62 CCDC66 CCDC68 CCDC7 CCDC71 CCDC71L CCDC77 CCDC78 CCDC8 CCDC80 CCDC82 CCDC83 CCDC85A CCDC85C CCDC86 CCDC87 CCDC88A CCDC88B
CCDC88C CCDC9 CCDC90B CCDC93 CCDC97 CCDC9B CCHCR1 CCL19 CCL20 CCL21 CCL22 CCL25 CCL3 CCL3L3 CCL4 CCL4L2 CCL5 CCM2 CCN1 CCN5 CCNA2 CCNB1 CCNB1IP1 CCNB2 CCNB3
CCNC CCND1 CCND2 CCND3 CCNDBP1 CCNE2 CCNF CCNG1 CCNG2 CCNH CCNI CCNJL CCNK CCNL1 CCNL2 CCNO CCNO-DT CCNQ CCNT1 CCNT2 CCNY CCNYL1 CCP110 CCPG1 CCR1
CCR3 CCR5AS CCR7 CCRL2 CCS CCSAP CCSER1 CCSER2 CCT2 CCT3 CCT4 CCT5 CCT6A CCT6B CCT6P1 CCT6P3 CCT7 CCT8 CCZ1B CCZ1P1 CD101 CD101-AS1 CD109 CD151 CD163
CD163L1 CD164 CD164L2 CD180 CD19 CD209 CD22 CD27-AS1 CD274 CD276 CD2AP CD2BP2 CD300A CD300C CD300E CD300LF CD33 CD34 CD36 CD38 CD4 CD40 CD44 CD44-DT CD46
CD46P1 CD47 CD5 CD52 CD53 CD55 CD58 CD59 CD5L CD63 CD63-AS1 CD68 CD70 CD72 CD74 CD81-AS1 CD82 CD84 CD86 CD9 CD93 CD99L2 CD99P1 CDA CDADC1
CDC123 CDC14A CDC14B CDC16 CDC20 CDC20-DT CDC20B CDC23 CDC25A CDC25B CDC25C CDC26 CDC27 CDC34 CDC37 CDC37L1 CDC37L1-DT CDC40 CDC42 CDC42BPA CDC42EP1 CDC42EP2 CDC42EP3 CDC42EP4 CDC42EP5
CDC42SE1 CDC42SE2 CDC45 CDC50A CDC50B CDC5L CDC6 CDC7 CDC73 CDCA2 CDCA3 CDCA4 CDCA5 CDCA7 CDCA7L CDCA8 CDH1 CDH13-AS2 CDH15 CDH17 CDH24 CDH26 CDH3 CDH4-AS1 CDH4-AS2
CDH5 CDHR2 CDHR3 CDIN1 CDIP1 CDIPT CDIPTOSP CDK1 CDK10 CDK11A CDK11B CDK12 CDK13 CDK14 CDK15 CDK16 CDK17 CDK18 CDK19 CDK2 CDK20 CDK2AP1 CDK2AP2 CDK4 CDK5
CDK5R1 CDK5R2 CDK5RAP1 CDK5RAP2 CDK5RAP3 CDK6 CDK6-AS1 CDK7 CDK8 CDK8P1 CDK9 CDKAL1 CDKL1 CDKL2 CDKL3 CDKL5 CDKN1A CDKN1B CDKN1C CDKN2A CDKN2AIP CDKN2B-AS1 CDKN2C CDKN2D CDKN3
CDNF CDON CDPF1 CDR2 CDR2-DT CDR2L CDS1 CDS2 CDT1 CDV3 CDYL CDYL-AS1 CEACAM1 CEACAM16-AS1 CEACAM19 CEACAM21 CEACAM22P CEACAM4 CEACAM7 CEBPA-DT CEBPB CEBPG CEBPZ CEBPZOS CELA2B
CELF1 CELF2 CELSR2 CELSR3 CEMIP2 CEMP1 CENATAC CEND1 CENPA CENPB CENPBD1P CENPC CENPE CENPF CENPH CENPI CENPK CENPL CENPM CENPN CENPO CENPP CENPQ CENPS CENPS-CORT
CENPT CENPU CENPW CENPX CEP104 CEP112 CEP120 CEP126 CEP128 CEP131 CEP135 CEP152 CEP162 CEP164 CEP170 CEP170B CEP19 CEP192 CEP20 CEP250 CEP290 CEP350 CEP41 CEP43 CEP44
CEP55 CEP57 CEP57L1 CEP63 CEP68 CEP70 CEP72 CEP76 CEP78 CEP83 CEP83-DT CEP85 CEP89 CEP95 CEP97 CEPT1 CERCAM CERK CERS4 CERS5 CERS6 CERT1 CES1 CES2 CETN2
CETN3 CETN3-AS1 CFAP119 CFAP161 CFAP184 CFAP20 CFAP206 CFAP20DC CFAP210 CFAP221 CFAP263 CFAP298 CFAP298-TCP10L CFAP299 CFAP36 CFAP410 CFAP418 CFAP43 CFAP45 CFAP46 CFAP52 CFAP53 CFAP54 CFAP57 CFAP58
CFAP58-DT CFAP61 CFAP65-AS1 CFAP68 CFAP69 CFAP69P1 CFAP70 CFAP74 CFAP77 CFAP91 CFAP92 CFAP95 CFAP95-DT CFAP96 CFAP97 CFAP99 CFB CFDP1 CFL1 CFL1P1 CFL2 CFLAR CFLAR-AS1 CGAS CGB2
CGB7 CGGBP1 CGRRF1 CHAC1 CHAC2 CHAF1A CHAF1B CHAMP1 CHCHD1 CHCHD10 CHCHD2 CHCHD2P11 CHCHD3 CHCHD4 CHCHD5 CHCHD6 CHCHD7 CHCT1 CHD1 CHD1L CHD2 CHD3 CHD4 CHD6 CHD7
CHD8 CHD9 CHDH CHEK1 CHEK2 CHERP CHFR CHI3L2 CHIC1 CHIC2 CHILL1 CHKA CHKB CHKB-CPT1B CHKB-DT CHLSN CHM CHML CHMP1A CHMP1B CHMP2A CHMP2B CHMP3 CHMP4A CHMP4B
CHMP4C CHMP5 CHMP6 CHMP7 CHN2 CHORDC1 CHP1 CHPF CHPF2 CHRAC1 CHRNA5 CHRNA7 CHRNB1 CHRNG CHST1 CHST10 CHST11 CHST12 CHST13 CHST14 CHST15 CHSY1 CHSY3 CHTF18 CHTF8
CHTOP CHUK CHURC1 CHURC1-FNTB CIAO1 CIAO2A CIAO2B CIAO3 CIAPIN1 CIB1 CIB2 CIB4 CIC CIDECP1 CIITA CILK1 CILP2 CIMAP1B CIMIP2C CIMIP5 CINP CIP2A CIPC CIRBP CIRSR
CISD1 CISD2 CISD3 CISH CISTR CIT CITED1 CITED2 CITED4 CIZ1 CKAP2 CKAP2-DT CKAP2L CKAP5 CKB CKLF CKLF-CMTM1 CKMT2-AS1 CKS1B CKS2 CLASP1 CLASP2 CLASRP CLBA1 CLCA4
CLCC1 CLCF1 CLCN1 CLCN3 CLCN4 CLCN6 CLCN7 CLCNKB CLDN1 CLDN10 CLDN12 CLDN14-AS1 CLDN2 CLDN23 CLDN3 CLDN4 CLDN7 CLDND1 CLDND1-AS1 CLDND2 CLEC16A CLEC2A CLEC2B CLEC4D CLEC4E
CLEC4G CLEC4OP CLEC5A CLEC6A CLEC7A CLECL1P CLHC1 CLIC1 CLIC2 CLIC3 CLIC4 CLINT1 CLIP1 CLIP4 CLK1 CLK2 CLK3 CLK4 CLN3 CLN5 CLN6 CLN8 CLN8-AS1 CLNK CLNS1A
CLOCK CLP1 CLPB CLPP CLPTM1 CLPTM1L CLPX CLRN2 CLSPN CLSTN1 CLSTN3 CLTA CLTB CLTC CLTCL1 CLTRN CLU CLUH CLUHP3 CLUL1 CLYBL CMAHP CMAS CMBL CMC1
CMC2 CMC4 CMKLR1 CMKLR2 CMPK1 CMPK2 CMTM3 CMTM4 CMTM8 CMTR1 CMTR2 CNBD2 CNBP CNDP2 CNEP1R1 CNGA1 CNGA4 CNIH1 CNIH2 CNIH3 CNIH3-AS2 CNIH4 CNKSR3 CNNM2 CNNM3
CNNM4 CNOT1 CNOT10 CNOT11 CNOT12 CNOT2 CNOT3 CNOT4 CNOT6 CNOT6L CNOT7 CNOT8 CNOT9 CNP CNPPD1 CNPY2 CNPY4 CNST CNTD1 CNTLN CNTNAP2 CNTRL CNTROB COA1 COA3
COA4 COA5 COA6 COA6-AS1 COA7 COA8 COASY COG1 COG2 COG3 COG4 COG5 COG6 COG8 COIL COL16A1 COL17A1 COL1A1 COL21A1 COL4A2 COL4A3 COL4A4 COL6A1 COL6A4P1 COL8A1
COL9A2 COLGALT1 COMMD1 COMMD10 COMMD2 COMMD3 COMMD3-BMI1 COMMD4 COMMD5 COMMD6 COMMD8 COMMD9 COMT COMTD1 COP1 COPA COPB1 COPB2 COPB2-DT COPE COPG1 COPG2 COPRS COPS2 COPS3
COPS4 COPS5 COPS6 COPS7A COPS7B COPS8 COPS8-DT COPS9 COPZ1 COQ10A COQ10B COQ3 COQ4 COQ5 COQ6 COQ7 COQ7-DT COQ8A COQ8B COQ9 CORO1A CORO1B CORO1C CORO2A CORO6
CORO7 CORO7-PAM16 COSMOC COTL1 COX10 COX10-DT COX11 COX14 COX15 COX16 COX17 COX18 COX19 COX20 COX4I1 COX5A COX5B COX6A1 COX6B1 COX6B2 COX6C COX6CP15 COX7A2 COX7A2L COX7B
COX7C COX8A COXFA4 COXFA4L3 CP CPA4 CPAMD8 CPAP CPB2-AS1 CPD CPE CPEB2 CPEB2-DT CPEB3 CPEB4 CPLANE2 CPM CPNE1 CPNE2 CPNE3 CPNE4 CPNE7 CPNE8 CPOX CPPED1
CPQ CPS1 CPSF1 CPSF2 CPSF3 CPSF4 CPSF6 CPSF7 CPT1A CPT1B CPT1C CPT2 CPTP CPVL CPXCR1 CPXM1 CR1L CRACD CRACDL CRACR2A CRACR2B CRADD CRAMP1 CRAT CRB3
CRBN CRCP CREB1 CREB3 CREB3L1 CREB3L2 CREB3L2-AS1 CREB3L3 CREB3L4 CREB5 CREBBP CREBL2 CREBRF CREBZF CREG1 CREG2 CRELD1 CRELD2 CREM CRIP1 CRIP2 CRIP3 CRIPT CRISPLD1 CRISPLD2
CRK CRKL CRLF2 CRLS1 CRNKL1 CROCCP2 CROCCP3 CROT CRPPA CRTAM CRTAP CRTC1 CRTC2 CRTC3 CRTC3-AS1 CRY1 CRY2 CRYBB2P1 CRYBG2 CRYGEP CRYGS CRYL1 CRYM CRYZ CRYZL1
CRYZL2P-SEC16B CS CSAD CSE1L CSE1L-DT CSF1 CSF1R CSF2 CSF2RA CSF2RB CSF3 CSGALNACT1 CSGALNACT1-AS1 CSGALNACT2 CSGALNACT2-DT CSK CSKMT CSNK1A1 CSNK1D CSNK1E CSNK1G1 CSNK1G2 CSNK1G3 CSNK2A1 CSNK2A2
CSNK2B CSPP1 CSRNP1 CSRNP2 CSRP1 CSRP1-AS1 CSRP2 CST2 CST3 CST4 CSTB CSTF1 CSTF2 CSTF2T CSTF3 CSTF3-DT CSTPP1 CT55 CT62 CT75 CTBP1 CTBP1-DT CTBP2 CTCF CTCFL
